Organism: Dictyostelium discoideum
Source: Gene Ontology annotations
Aspect: molecular function
Evidence codes: IEA electronic annotation; ISS sequence or structural similarity

Genes annotated directly (1):
- dotA (DOT1 domain-containing protein): enables, IEA; ISS

GO term: histone H3K79 trimethyltransferase activity
Catalysis of the reaction: L-lysyl79-[histone H3] + 3 S-adenosyl-L-methionine = 3 H+ + N6,N6,N6-trimethyl-L-lysyl79-[histone H3] + 3 S-adenosyl-L-homocysteine. This reaction is the successive addition of up to three methyl group to the lysine residue at position 79 of the histone H3 protein, producing H3K79me3.
Identifier: GO:0140956
Synonyms: histone H3K79 trimethylase activity; histone lysine N-trimethyltransferase activity (H3-K79 specific); histone trimethylase activity (H3-K79 specific); histone trimethyltransferase activity (H3-K79 specific); histone-H3K79 trimethyltransferase activity
Parent terms: is a histone H3K79 methyltransferase activity
